Organism: Homo sapiens
Source: miEAA, GO Annotations indirect mature

microRNAs (4):
- hsa-miR-206
- hsa-miR-197-3p
- hsa-miR-377-3p
- hsa-miR-378a-3p

microRNA set: neurofilament cytoskeleton organization (GO:0060052)
